Organism: Homo sapiens
Source: Orphanet rare diseases and associated genes

Associated genes (1):
- MEIS2 (Meis homeobox 2): disease-causing germline mutation(s), PMID:30055086

Disease: Cleft palate-congenital heart defect-intellectual disability syndrome due to MEIS2 mutation
Identifier: ORPHA:652514
Parent terms: is a Cleft palate-congenital heart defect-intellectual disability syndrome
